GO term: Rac protein signal transduction
Species: Homo sapiens
Database: Gene Ontology annotations
Description: An intracellular signaling cassette in which a small monomeric GTPase of the Rac subfamily relays a signal.
Identifier: GO:0016601
Synonyms: Rac mediated signal transduction
Parent terms: is a small GTPase-mediated signal transduction
Aspect: biological process
Evidence codes: IBA biological aspect of ancestor; IC inferred by curator; IDA direct assay; IEA electronic annotation; IGI genetic interaction; IMP mutant phenotype; ISS sequence or structural similarity; NAS non-traceable author statement; TAS traceable author statement

Genes annotated directly (22):
- NISCH (nischarin): involved in, IBA
- EPS8 (EGFR pathway substrate 8, signaling adaptor): involved in, ISS; IEA
- TIAM1 (TIAM Rac1 associated GEF 1): involved in, IMP PMID:20361982; IDA PMID:25032858
- DBNL (drebrin like): involved in, ISS
- ABI2 (abl interactor 2): involved in, IDA (has input RAC1) PMID:21107423
- CDH13 (cadherin 13): involved in, IMP PMID:15703273
- DOCK5 (dedicator of cytokinesis 5): involved in, IEA
- HACE1 (HECT domain and ankyrin repeat containing E3 ubiquitin protein ligase 1): involved in, TAS PMID:22036506
- RAC3 (Rac family small GTPase 3): involved in, IBA
- DOCK7 (dedicator of cytokinesis 7): involved in, IMP PMID:16982419
- GARRE1 (granule associated Rac and RHOG effector 1): involved in, IDA PMID:31871319; IBA
- RHOG (ras homolog family member G): acts upstream of or within, IDA PMID:12376551 | involved in, IBA
- FARP1 (FERM, ARH/RhoGEF and pleckstrin domain protein 1): involved in, IEA
- FARP2 (FERM, ARH/RhoGEF and pleckstrin domain protein 2): acts upstream of or within, IDA PMID:12351724
- HACD3 (3-hydroxyacyl-CoA dehydratase 3): involved in, NAS PMID:10747961
- RAC1 (Rac family small GTPase 1): involved in, IC PMID:12885773; IBA; IEA
- WASF1 (WASP family member 1): involved in, IMP (has input RAC1) PMID:21107423
- NCKAP1 (NCK associated protein 1): involved in, IDA (has input RAC1) PMID:21107423
- CYFIP1 (cytoplasmic FMR1 interacting protein 1): involved in, IMP (has input RAC1) PMID:21107423
- ELMO1 (engulfment and cell motility 1): involved in, IGI with CRK, DOCK1 PMID:11595183
- AIF1 (allograft inflammatory factor 1): involved in, ISS; IEA
- BRK1 (BRICK1 subunit of SCAR/WAVE actin nucleating complex): involved in, IDA (has input RAC1) PMID:21107423
